negative regulation of adenylate cyclase activity
Homo sapiens, Harmonizome dataset GO Biological Process Annotations 2023

Any process that stops, prevents, or reduces the frequency, rate or extent of adenylate cyclase activity. (Gene Ontology, GO_0007194)

Link: http://amigo.geneontology.org/amigo/term/GO_0007194
Set type: biological process
Association: gene-biological process associations from curated gene annotations
Measurement: association by literature curation

Genes (11):
ADGRV1, AKAP5, CCR2, EDNRB, GABBR2, GNAI2, GNAI3, GRM2, GRM3, LTB4R2, PALM
